Metastatic Lung Adenocarcinoma
Homo sapiens, Harmonizome dataset DisGeNET Gene-Disease Associations

Link: https://www.disgenet.org/browser/0/1/0/C4744444
Set type: disease
Association: gene-disease associations curated from genetic association studies
Measurement: genetic association by data aggregation from genome-wide association and other genetic association studies

Genes (33):
ACTA2, ALK, BRAF, CCDC6, CCT2, CD274, CD74, CDK12, CEACAM5, CTNNB1, EGFR, ENO2, ERBB2, ESR1, ESR2, F2RL1, FBLN2, GATA3, HMGA2, KIF5B, KLK13, KRAS, KRT19, MUC16, MYOD1,
PCYT1B, PDCD1, PRL, RET, ROS1, S100B, SMUG1, TP53
